Set: btn1a1
Organism: Homo sapiens
Source: Harmonizome dataset GeneRIF Biological Term Annotations
Set type: biological term
Association: gene-biological term associations from literature-supported statements describing functions of genes
Measurement: association by literature curation
butyrophilin, subfamily 1, member A1. Butyrophilin is the major protein associated with fat droplets in the milk. It is a member of the immunoglobulin superfamily. It may have a cell surface receptor function. The human butyrophilin gene is localized in the major histocompatibility complex (MHC) class I region of 6p and may have arisen relatively recently in evolution by the shuffling of exons between 2 ancestral gene families [provided by RefSeq, Jul 2008] (NCBI Entrez Gene Database, 696)

Genes (3):
- AKT1 (AKT serine/threonine kinase 1)
- BTN1A1 (butyrophilin subfamily 1 member A1)
- XDH (xanthine dehydrogenase)
